# Human herpesvirus 3 strain Dumas nuclear matrix protein

Organism: Homo sapiens
Source: Enrichr library Virus-Host PPI P-HIPSTer 2020
Set type: human proteins that interact, or are predicted to interact, with a virus or viral protein
Resource: http://phipster.org/

Genes (17):
- CDK2 (cyclin dependent kinase 2)
- CSNK2A1 (casein kinase 2 alpha 1)
- GRB2 (growth factor receptor bound protein 2)
- RB1 (RB transcriptional corepressor 1)
- RBL1 (RB transcriptional corepressor like 1)
- RBL2 (RB transcriptional corepressor like 2)
- SFN (stratifin)
- SRC (SRC proto-oncogene, non-receptor tyrosine kinase)
- STAT1 (signal transducer and activator of transcription 1)
- STAT3 (signal transducer and activator of transcription 3)
- TRIB3 (tribbles pseudokinase 3)
- YWHAB (tyrosine 3-monooxygenase/tryptophan 5-monooxygenase activation protein beta)
- YWHAE (tyrosine 3-monooxygenase/tryptophan 5-monooxygenase activation protein epsilon)
- YWHAG (tyrosine 3-monooxygenase/tryptophan 5-monooxygenase activation protein gamma)
- YWHAH (tyrosine 3-monooxygenase/tryptophan 5-monooxygenase activation protein eta)
- YWHAQ (tyrosine 3-monooxygenase/tryptophan 5-monooxygenase activation protein theta)
- YWHAZ (tyrosine 3-monooxygenase/tryptophan 5-monooxygenase activation protein zeta)
